Obesity
Homo sapiens, miEAA, miRWalk Diseases mature

microRNAs (7):
- hsa-miR-181a-5p
- hsa-miR-21-5p
- hsa-miR-519d-3p
- hsa-miR-122-5p
- hsa-miR-138-5p
- hsa-miR-22-3p
- hsa-miR-27b-3p
